Disease: Plasmodium vivax malaria
Species: Mus musculus
Database: Alliance of Genome Resources disease annotations
Description: A malaria that is caused by the protozoan parasite Plasmodium vivax, which induces paroxysms at 48-hour intervals.
Identifier: DOID:12978
Synonyms: malaria by Plasmodium vivax; vivax malaria
Parent terms: is a malaria
Evidence codes: IEA electronic annotation

Associated genes (1):
- Ackr1 (atypical chemokine receptor 1): implicated via orthology, IEA based on ACKR1 (Hsa)
